GO term: 7S RNA binding
Species: Schizosaccharomyces pombe
Database: Gene Ontology annotations
Description: Binding to a 7S RNA, the RNA component of the signal recognition particle (SRP).
Identifier: GO:0008312
Parent terms: is a RNA binding
Aspect: molecular function
Evidence codes: IBA biological aspect of ancestor; IEA electronic annotation; IPI physical interaction

Genes annotated directly (6):
- sec65 (RNA-binding signal recognition particle subunit Sec65): enables, IEA; IBA
- srp14 (signal recognition particle subunit Srp14): enables, IEA
- srp21 (signal recognition particle subunit Srp21): enables, IEA
- srp54 (RNA-binding signal recognition particle subunit Srp54): enables, IPI with srp7 PMID:8041618; IPI with srp7 PMID:8382769; IEA; IBA
- srp68 (putative signal recognition particle subunit protein): enables, IEA
- srp72 (signal recognition particle subunit Srp72): enables, IEA; IBA
